Organism: Mus musculus
Source: miEAA, miRTarBase mature

microRNAs (14):
mmu-miR-1187, mmu-miR-329-3p, mmu-miR-362-3p, mmu-miR-450b-5p, mmu-miR-466a-5p, mmu-miR-466d-5p, mmu-miR-466e-5p, mmu-miR-466f-3p, mmu-miR-466i-3p, mmu-miR-466i-5p, mmu-miR-466k, mmu-miR-466l-5p, mmu-miR-466p-5p, mmu-miR-467f

microRNA set: Akap10
